Organism: Homo sapiens
Source: Enrichr library COVID-19 Related Gene Sets 2021
Set type: gene sets from coronavirus studies: infection signatures, host interactors and screen hits
Resource: https://maayanlab.cloud/covid19/

Genes (393):
TSPAN15 DHCR7 GCHFR TACR1 LRRC25 AURKC SDHC TIMM8A PPIA GPR157 PSME2 FDFT1 CDCA7 RPL36AL MRPL20 DCTN3 DBI ZNF768 ETHE1 CNTNAP5 AADAT TCEA3 PSMA5 REEP4 NMRAL1
CKB PGD POP5 AGPAT4 LURAP1L ADIPOQ CLIC2 TBC1D4 CIB1 IFNGR2 FCRLA KANK4 ARFIP2 DMRT2 CKAP4 CDK5R1 SNTN DCPS PGAM1 SFTA2 GDF5 EIF4A1 KLHL4 MSMO1 ST3GAL5
LPCAT3 LAMTOR1 SNX32 NSDHL SMG5 MRPL2 PSMA7 FTSJ3 EYA1 FDPS ELOVL7 TUSC2 RPF1 CBX1 SPP1 MFAP3L SDHAF2 TOMM40L ZNF467 NAP1L2 UBE2M QSOX1 CLEC7A CCT3 PSAT1
BDH1 DKC1 SOWAHC MPHOSPH6 NUDT14 MEP1A SLC15A2 SQLE FBP1 ANKRD2 MFSD2A CKS2 TK2 CCDC106 HYKK MRPL23 CCDC27 MGST2 TOMM22 MRM1 NOG UBFD1 ASNSD1 TMEM183A HTR7
KCNK1 FAM177B SLC9C2 KIAA1191 PSMB7 ISOC1 SLC25A38 MSRA PRELID1 PVR RNF41 ACAT2 ACAA1 CDC20 OPTN FKBP4 PARP16 DDRGK1 RMI2 FABP3 PGK1 SNX3 ACE2 NOP10 PPARG
HSD17B14 RABEPK F13A1 CKS1B SYNPR CEBPA PAQR7 SLC19A2 GAPDH RABGGTB MRPL34 B3GNT5 TDRD5 CSF2RA ATF4 DNAJC12 MRPS7 PAIP2B TP53I3 BCKDK TMEM97 RCL1 GCLC POLD4 GJB2
RRP36 PRKAR2A KLB OSGIN1 IVD PSMB6 GZMA GTSF1 P2RX6 SLC39A13 FGG ALKBH6 TREM2 COQ7 GOT1 PPM1K CMBL UNC5A HSD17B12 SNRPD3 GCDH ZNF593 NUGGC CNN2 PGLS
CAPNS1 HOXA6 TPM3 EMC8 SC5D ADPGK CCT7 FTL SRRT PIH1D1 OAT SRSF9 CISH ACADL CD9 FERMT3 RPS2 ARL6IP4 RAB32 ENO1 HMGCS1 BNIP3 NOCT NDUFA9 TMEM147
GJA9 ECHDC1 HAGH CIMAP3 RRAGC SLC45A2 RUVBL1 PABPN1 PCP4L1 CDK4 TXN PFKFB2 SLC39A7 SEC14L2 ARL3 AURKA LAP3 DCAF11 GJB7 FXYD3 MMAB DCBLD2 FFAR4 CA13 TPI1
ALDH3B1 TNFRSF12A FKBP1B ZNRF1 KEAP1 SURF1 TEKT3 CNDP2 PYCR1 STX4 NAGK RALY KCNN2 IMP4 HSPB8 NPRL2 RPF2 RAB27B SEC13 RIC3 ACLY MTFP1 FADS2 FAM47E PHB1
BATF3 SLC12A2 GLRX SYN2 PXMP2 PHF23 SRP14 TSPAN8 ZBTB18 ACAT1 PLCD1 CHKB MAD2L2 SOCS1 DPP3 MPZL2 HSD17B13 PSMD4 RPL19 SHMT1 PRADC1 ITM2A SPIRE2 CPN1 PSPH
LIPH VAT1L SRXN1 AIF1 CENPV HSD17B11 MRPL28 ARF6 PPIF ATP13A5 STUB1 HIGD1A BPIFB1 PSMG1 ELMOD1 CENPQ SLC50A1 TUBA4A COPG2 SRM SPATS1 ALDH7A1 BPNT1 SLC7A5 ARHGEF38
TLR4 SMIM12 BMAL1 RAB24 BHLHE22 DNLZ ELOVL5 ABAT FLAD1 ADGRG5 CDH17 STOML2 MVD CALM2 CRYM DDX39A HSD17B2 GALT FBL CD180 FGA SLC25A37 ZBTB24 ZSWIM5 SLC25A4
METTL1 CIAPIN1 DHPS KCNRG PPM1M PGM1 RUVBL2 PTN SLC35F2 HMGN1 CNPY2 PSMC4 CCDC34 PKDCC NPY NDUFAB1 INSIG1 SELENBP1 GNL2 PRDX6 CMTM7 NT5C3B TMEM150B CEMIP PBDC1
PCCB MGAT1 ATOX1 STK25 NEU1 AKIRIN1 ORAI3 TEN1 ERCC1 LRRC59 FTSJ1 FBXO6 TIMM22 COL22A1 USP5 SPATA6L TMEM95 STARD4 RAN NDUFB3 OCIAD2 FGB BAALC SPCS2 WSB2
SNCA S100G NUDT9 GCAT MRPL43 SEC61A1 EDARADD TUBB6 MCCC1 KHDRBS3 MTHFD1 GNMT CEBPE MDH2 MRPL46 ZFYVE19 PSMB3 OSGEP

Gene list: Top 500 up genes for SARS-CoV-2 infection Day 14 in ferret right cranial lung from GSE160824
Study: GSE160824
